Organism: Homo sapiens
Source: Enrichr library Rummagene transcription factors
Set type: gene sets mined from supplementary tables of open-access papers
Resource: https://rummagene.com/

Genes (1501):
AARS2, ABCA13, ABCA7, ABCB4, ABCB6, ABCF1, ABCF2, ABCF2-H2BK1, ABCF3, ABCG2, ABHD4, ABL1, ABR, ABRAXAS1, ACACA, ACADM, ACADSB, ACAT1, ACD, ACIN1, ACTB, ACTG1, ADAM11, ADAMTS1, ADAMTS2,
ADAMTSL1, ADAMTSL5, ADCK1, ADCK5, ADCY1, ADD1, ADO, ADPRM, ADRA2C, ADSL, AFF1, AGAP3, AHCY, AHNAK, AHSA1, AK7, AKAP12, ALG2, ALG8, ALKBH1, AMFR, AMMECR1L, AMPD2, ANAPC13, ANGPT1,
ANK2, ANKAR, ANKHD1, ANKHD1-EIF4EBP3, ANKIB1, ANKMY2, ANKRD11, ANKRD12, ANKRD13A, ANKRD13B, ANKRD17, ANKRD34A, ANKRD40, ANKRD52, ANKS3, ANKS4B, AOAH, APEX1, APOB, APOF, APOOL, APTX, ARAP1, ARCN1, ARFGEF1,
ARFIP2, ARGLU1, ARHGAP28, ARHGAP39, ARHGAP5, ARHGEF2, ARHGEF28, ARHGEF3, ARIH1, ARL15, ARL16, ARL8A, ARPC2, ARRDC3, ARV1, ASAP1, ASB8, ASH2L, ASPH, ASXL3, ATAD2, ATAD2B, ATE1, ATF4, ATF7,
ATG2B, ATL1, ATL2, ATM, ATP10A, ATP13A1, ATP1A1, ATP5F1A, ATP5F1B, ATP5MF, ATP5PB, ATP6V0B, ATP6V0D1, ATP6V1D, ATP6V1H, ATR, ATXN10, ATXN2, ATXN3, ATXN7L2, AUP1, AVPR1A, AZIN1, B3GALNT2, BAG2,
BAHD1, BAIAP2, BAX, BAZ2B, BBX, BCAR1, BCL7A, BCORL1, BFSP1, BIN1, BLTP3A, BMF, BMP2, BMPER, BNIP3L, BORA, BPNT1, BRD8, BRI3, BRI3BP, BTBD10, BTBD16, BTG1, BZW2, C8A,
CABLES1, CACHD1, CACNA2D1, CACNG3, CACUL1, CAD, CALR, CALU, CAMK4, CAMKK1, CAMLG, CAMSAP2, CAND1, CANX, CAP2, CAPN15, CARMIL3, CASP8, CATSPER3, CBLB, CBX6, CC2D1B, CCBE1, CCDC106, CCDC178,
CCDC71, CCDC85B, CCDC86, CCN1, CCNA2, CCNB1, CCNB3, CCND1, CCND2, CCNDBP1, CCNG2, CCNL1, CCNT1, CCT2, CCT3, CD63, CD81, CDC16, CDC40, CDC42EP3, CDC6, CDCA5, CDH12, CDHR5, CDK1,
CDK12, CDK5, CDR2, CDYL2, CELF4, CENPM, CENPT, CEP170B, CEP41, CEP63, CEP95, CERK, CFTR, CHAMP1, CHCHD1, CHCHD10, CHCHD5, CHCHD7, CHD4, CHD6, CHERP, CHKA, CHMP1B, CHMP4B, CHMP4BP1,
CHORDC1, CHRFAM7A, CHRNA7, CHST12, CHST15, CHST9, CHSY1, CHUK, CIRSR, CISD1, CKAP2, CLASP1, CLDN6, CLIP1, CLIP2, CLK2, CLMN, CLPP, CLPTM1, CLTC, CMTM7, CMTR2, CNEP1R1, CNN2, CNOT10,
CNPY3, COG5, COL25A1, COMTD1, COPB1, COPS3, COPS7A, CORO2A, COX18, COX5A, COX7B, COX8C, CPE, CPEB3, CPSF7, CPXM2, CRABP1, CRAT, CRCP, CREB3, CREBBP, CRIPT, CRTC3, CSF2RB, CSGALNACT1,
CSRNP2, CTBP1, CTNNA1, CTTNBP2, CTU2, CUL7, CXXC5, CYB561A3, CYBA, CYLD, CYP20A1, CYP51A1, CYRIB, CYTH3, DAAM1, DAAM2, DACT3, DAPK1, DARS1, DCAF4, DCAF4L1, DCAF4L2, DCDC2, DCDC2C, DCLK2,
DDAH1, DDB1, DDIT3, DDX10, DDX24, DDX39A, DDX3X, DDX5, DDX51, DDX54, DEAF1, DERL2, DET1, DHRS1, DHRS7B, DHX15, DHX8, DIS3L2, DLC1, DLD, DLST, DMBT1, DMRT1, DNAAF10, DNAH11,
DNAH6, DNAJA1, DNAJB6, DNAJB8, DNAJC13, DNAJC14, DNAJC9, DNAL4, DNER, DNMT3A, DNPH1, DOCK10, DOCK11, DOCK3, DOK5, DOP1A, DPF3, DPH2, DPM1, DPP10, DPY19L1, DPYD, DPYSL2, DPYSL3, DQX1,
DRAP1, DRC10, DRC5, DROSHA, DSCAM, DSCC1, DSTN, DTHD1, DTNB, DTX1, DUS3L, DUS4L, DUSP2, DUSP4, DUSP6, DYNC1H1, DYNC2I1, DYNLT4, DYRK1B, DZIP3, ECE1, EDEM1, EDEM2, EDN3, EEF2K,
EFCAB11, EFCAB9, EID1, EIF2S1, EIF2S2, EIF3C, EIF3CL, EIF3F, EIF4A2, EIF4G2, EIF5, ELAC2, ELMO1, ELMOD3, ELOB, EMC2, EME2, EMG1, ENKD1, ENPP6, EPC1, EPG5, EPHA2, EPHB6, EPN1,
EPRS1, ERH, ESRRA, ETNK1, ETS2, EVA1B, EVL, EXOSC1, EYA1, EZH2, EZR, F3, FABP7, FAM114A2, FAM117A, FAM13C, FAM181A, FAM184A, FAM222B, FAR2, FARP1, FARP2, FASTKD2, FASTKD5, FBN1,
FBXL18, FBXO30, FBXO36, FBXO42, FCHSD2, FDPS, FEM1B, FGD5, FGF9, FGFBP3, FGFR2, FHIP2A, FIBP, FITM2, FKBP11, FKBP4, FKBPL, FLNC, FLOT1, FLRT2, FLT1, FLVCR1, FMNL2, FMNL3, FNDC1,
FOSB, FOXH1, FOXM1, FOXN3, FRMD6, FRMPD4, FTH1, FUS, FXR1, FYN, FZD1, G3BP2, G6PC3, GABPB1, GABRB3, GALK1, GALNS, GALNT10, GALNT4, GANAB, GAREM1, GART, GAS7, GATAD1, GC,
GCC2, GDE1, GEMIN2, GFRA2, GIGYF1, GINS4, GIPC1, GIT1, GIT2, GJA1, GJC1, GLB1, GLOD4, GLRX5, GLS, GMEB1, GML, GMPS, GNAL, GNAS, GNAT2, GNG10, GNG2, GNL2, GNPTAB,
GOLGA7, GOLGA7B, GOPC, GORAB, GPALPP1, GPAM, GPATCH4, GPBP1L1, GPC4, GPR108, GPR146, GPR176, GPR26, GPR39, GPX4, GRB10, GRIA2, GRIK3, GRK3, GRM1, GSK3B, GSKIP, GTF2A1L, GTF2H1, GTF2IRD1,
GTF3C6, GTPBP4, GYPC, H2AJ, H2AX, H3-3A, H3-5, H3C13, H3C14, H3C15, H4C1, H4C11, H4C12, H4C13, H4C14, H4C15, H4C16, H4C2, H4C3, H4C4, H4C5, H4C6, H4C8, H4C9, HABP4,
HAO1, HAUS1, HAUS4, HAUS8, HBEGF, HBS1L, HCN3, HDAC2, HDAC5, HEATR3, HEPACAM2, HERC1, HERC2, HGS, HHIP, HIC1, HIKESHI, HINFP, HINT3, HMG20A, HMGA1, HMGCL, HMMR, HNF1A, HNRNPK,
HNRNPR, HOXA1, HOXA2, HOXA6, HOXB3, HOXB4, HOXB6, HOXB7, HOXB8, HOXB9, HPCAL1, HPS5, HR, HS3ST4, HS3ST5, HS6ST2, HSBP1, HSD3B1, HSD3B2, HSP90B1, HSP90B2P, HSPB9, HTRA2, HUS1, HYAL2,
HYOU1, IARS2, ID3, IDH1, IER3, IFFO1, IFFO2, IFRD1, IFRD2, IFT88, IKZF5, IL17D, IL6R, IMMP2L, IMP4, IMPA2, INCA1, ING1, INO80, INPP4A, INPP4B, INSIG1, INSR, INSYN2B, INTS4,
INTS5, INTS9, IPCEF1, IPMK, IQGAP1, IRAK4, IRF7, IRGQ, IRX3, ISY1, ISY1-RAB43, ITFG1, ITGA5, ITGB7, ITK, ITLN1, ITLN2, JAGN1, JUN, KARS1, KAT2A, KAZN, KBTBD8, KCNB2, KCNH8,
KCNK13, KCNK9, KCNMA1, KCNMB2, KCNQ2, KCNQ5, KCTD10, KCTD15, KCTD16, KCTD8, KDM3A, KDM5C, KDM6A, KDM8, KHDRBS1, KIF1C, KIF20A, KIF20B, KIF2A, KIF3A, KIF5B, KIZ, KLC4, KLHDC3, KLHDC8B,
KLHL13, KLHL14, KLHL28, KLHL29, KRAS, KRIT1, KRR1, KTI12, KTN1, LAMB1, LAP3, LAPTM4A, LARGE1, LARGE2, LARS2, LASP1, LBH, LCE6A, LEMD3, LFNG, LGALSL, LHX5, LIG1, LIN28B, LIPC,
LIX1L, LMAN2, LMNB1, LNX2, LOX, LPIN1, LPL, LRIG1, LRRC3B, LRRC46, LRRC58, LRRC7, LRRC73, LRRC8A, LRRC8B, LRRC9, LRRTM1, LSM12, LSP1, LTBR, LTV1, LYAR, LZIC, M6PR, MACROH2A2,
MAEA, MAFF, MAG, MAGEB1, MAGEB2, MAGEB4, MAGI1, MAGT1, MALL, MAN2A2, MAP1S, MAP3K4, MAP4K5, MAP9, MAPK14, MAPK7, MAPRE3, MAST4, MAU2, MAX, MBD3, MBD6, MBOAT2, MCMBP, MCRIP1,
MDFIC, MED18, MED23, MEGF10, MEGF9, MEIS1, MEIS2, MELK, MEP1A, MEX3B, MFAP3, MFN1, MFN2, MFSD12, MFSD2A, MGAT2, MGAT4C, MIER3, MINDY4, MIS12, MIS18BP1, MLC1, MLEC, MLF2, MMAA,
MMP11, MND1, MOCS3, MORF4L1, MRAP2, MRC1, MRC2, MRFAP1, MRFAP1L1, MRI1, MRM3, MROH8, MRPL10, MRPL11, MRPL12, MRPL2, MRPL47, MRPS24, MRPS26, MRPS34, MS4A13, MSH6, MTCL3, MTPAP, MTSS1,
MYBBP1A, MYCN, MYH13, MYH14, MYO9B, MYT1L, MZT1, N4BP2L2, NAA10, NAA30, NACA, NADK, NAMPT, NARS1, NAT10, NAV2, NCALD, NCAPG2, NCEH1, NCKAP5, NCOR1, NDEL1, NDUFA12, NDUFA7, NDUFAF4,
NDUFB10, NDUFB5, NDUFV2, NEGR1, NEK4, NEK9, NELFB, NETO1, NEU1, NEURL4, NEUROG3, NFAT5, NFKBIA, NFKBIB, NFKBIZ, NFYA, NHP2, NIFK, NIN, NLRP10, NME1-NME2, NME2, NME2P1, NME3, NMNAT1,
NOC4L, NOL10, NOL11, NOM1, NOP56, NOP9, NOTCH3, NPAS3, NPAT, NPC1, NPEPL1, NPHP1, NR1I3, NR2C1, NR2F6, NR3C1, NR4A2, NRN1, NSMCE4A, NSUN5, NSUN5P2, NSUN7, NT5C, NT5C3A, NTRK3,
NUDCD2, NUDT9, NUFIP1, NUFIP2, NUP205, NUP35, NUP43, NUP93, NUSAP1, NUTF2, NWD2, NXN, OARD1, OAS2, ODAD2, ODC1, OGA, OIP5, OPRK1, OPRM1, ORC1, ORC5, OSBP, OSBPL1A, OSBPL9,
OSGEP, OST4, OTOGL, PACS2, PAFAH1B1, PAIP2B, PAK5, PAM, PAN3, PANK2, PAPPA2, PARP1, PARVA, PBX1, PCBD2, PCBP2, PCDHA1, PCDHA10, PCDHA11, PCDHA2, PCDHA3, PCDHA5, PCDHA6, PCDHA7, PCDHA8,
PCDHA9, PCED1A, PCGF2, PCTP, PDCD1LG2, PDCD2, PDCD2L, PDE2A, PDE3B, PDHB, PDIA6, PDXK, PEPD, PER3, PERP, PEX16, PFAS, PFDN4, PFKP, PGAP2, PGC, PGM1, PHACTR2, PHB2, PHF12,
PHF20L1, PHF3, PHGDH, PICALM, PID1, PIEZO2, PIGL, PIGQ, PIH1D2, PIK3R5, PIKFYVE, PIN4, PIP5K1C, PJA2, PKD2, PKIG, PLAG1, PLCB4, PLCL1, PLD3, PLEKHA1, PLEKHA4, PLEKHG1, PLEKHG3, PLIN2,
PLIN4, PLK3, PLOD3, PLXNB2, PNN, PNO1, PNPLA8, POC1B, POC1B-GALNT4, POLB, POLG, POLI, POLR1A, POLR1F, POLR1G, POLR3A, POLR3E, POLR3GL, POM121L12, POMGNT2, POP5, PPFIA2, PPID, PPM1A, PPM1B,
PPP1CA, PPP1R13L, PPP1R14C, PPP1R15A, PPP1R15B, PPP1R17, PPP1R2, PPP1R2B, PPP1R2P1, PPP1R3E, PPP2R1B, PPP3CA, PPP4R3A, PPP4R4, PPP5C, PPTC7, PRDM2, PRDM5, PRDM7, PRDM9, PRDX3, PRELID1, PRELID2, PRELID3A, PRIMA1,
PRKAA1, PRKCD, PRKRIP1, PRMT6, PROX2, PRPF38A, PRPF38B, PRPF39, PRPF8, PRPSAP1, PRRC2C, PRRX1, PRSS36, PRSS57, PSAP, PSMB1, PSMB3, PSMD11, PSPC1, PTCD3, PTGR3, PTPN11, PTPN13, PTPN2, PTPN23,
PTPRB, PTPRG, PTPRK, PTPRR, PTTG1IP, PTX4, PUM1, PUS7L, PVR, QRICH1, QTRT1, RAB11FIP2, RAB24, RAB27B, RAB3A, RAD21, RAI2, RALBP1, RALYL, RAMAC, RAMACL, RANBP6, RANBP9, RANGRF, RAP2B,
RASAL1, RB1, RB1CC1, RBBP5, RBBP6, RBKS, RBM15, RBM19, RBMX, RCAN2, RCBTB1, RCE1, RDH13, RDH14, RETREG3, RETSAT, REV3L, RFT1, RFX4, RGMB, RGS17, RHNO1, RHOB, RHOBTB1, RHOBTB2,
RIOK3, RIPK1, RITA1, RMI1, RNF10, RNF111, RNF122, RNF13, RNF144A, RNF166, RNF216, RNF4, RNFT1, ROCK2, RPGRIP1L, RPH3A, RPL10A, RPL18, RPL27A, RPL28, RPL36, RPL36A, RPL36AL, RPL3L, RPL5,
RPL6, RPLP1, RPN1, RPS13, RPS16, RPS17, RPS24, RPS26, RPS26P11, RPS27L, RPS28, RPS3, RPS5, RPS6KB1, RPS7, RRAS2, RRBP1, RSBN1, RSPO3, RUFY3, SACK1E, SAP18, SAP30, SAR1A, SART1,
SAT1, SAXO6, SCAF11, SCN1A, SCO1, SCRN3, SCRT1, SDAD1, SDHAF2, SDS, SDSL, SEC14L4, SEC23A, SEC23IP, SEC24A, SEC24D, SEC61B, SECISBP2L, SEL1L, SELENOW, SEMA3E, SEMA4B, SEPHS2, SERF2, SERINC1,
SETBP1, SF1, SGK2, SGSH, SH2B3, SHC4, SHPRH, SHQ1, SIMC1, SIPA1L3, SIRT1, SIRT2, SIVA1, SIX1, SLAMF7, SLBP, SLC12A6, SLC16A10, SLC16A7, SLC18A2, SLC19A2, SLC20A1, SLC22A8, SLC24A3, SLC25A21,
SLC25A29, SLC25A36, SLC25A46, SLC25A5, SLC26A8, SLC27A4, SLC2A1, SLC30A5, SLC33A1, SLC35F4, SLC35H1, SLC38A10, SLC39A9, SLC4A10, SLC4A2, SLC6A12, SLC6A8, SLC8B1, SLIRP, SMARCA1, SMARCA4, SMARCA5, SMARCC2, SMG6, SMIM14,
SMS, SMURF2, SMYD5, SNAI2, SNAPC4, SNAPIN, SNRPA1, SNRPB, SNRPD1, SNRPF, SNTB1, SNTG2, SNU13, SOCS4, SON, SOS2, SOWAHC, SOX9, SPHK2, SPINK8, SPIRE2, SPOCK3, SPRED2, SPRY4, SPRYD3,
SPSB2, SPTLC2, SQLE, SREBF2, SRGAP1, SRP68, SRPK2, SRSF11, SRSF3, SRSF4, ST13, ST13P4, ST13P5, ST3GAL1, ST8SIA2, ST8SIA5, STAC, STARD3NL, STK10, STMN1, STRADB, STRAP, STT3B, STXBP5, STYXL1,
SUGP1, SUMF1, SYF2, SYNE3, SYS1, SYT14, SYT9, SYVN1, TAB2, TACC3, TAF1C, TAF1D, TAF2, TAF5L, TAPBP, TASOR2, TASP1, TAX1BP1, TBC1D10C, TBCCD1, TBX3, TBX5, TBX6, TC2N, TCL1A,
TDP1, TEAD4, TELO2, TENM2, TERF2IP, TESPA1, TET1, TEX10, TFAP2B, TFDP1, TFDP3, TFF2, TGDS, TGIF2, TGM3, THAP11, THAP12, THAP2, THOC6, THRA, THSD7A, THUMPD3, TIAL1, TIAM2, TIMM10B,
TIMP2, TIPARP, TJP3, TKT, TLE1, TLE5, TLN1, TM2D3, TMC6, TMC8, TMCC1, TMED10, TMEM109, TMEM115, TMEM129, TMEM138, TMEM150C, TMEM158, TMEM178B, TMEM238, TMEM41B, TMEM69, TMEM70, TMEM80, TMOD3,
TMPPE, TMTC2, TMUB1, TNFRSF12A, TNNT3, TNS3, TOGARAM1, TOMM22, TOP1, TOP1MT, TOR1AIP1, TOR1AIP2, TP53, TPCN1, TPM4, TPT1, TPT1P8, TRAK2, TRAPPC10, TRAPPC2L, TRIB1, TRIM11, TRIM28, TRIM65, TRIM66,
TRIM7, TRIP10, TRIP12, TRPC4AP, TRPV6, TRRAP, TSACC, TSC1, TSC22D1, TSFM, TSKU, TTC13, TTC17, TTK, TTYH2, TUBA1B, TUBD1, TUBG1, TUFM, TUT1, TXNDC12, TXNDC17, TXNIP, UBA1, UBA3,
UBE2C, UBE2S, UBE2Z, UBE3A, UBE3C, UBE3D, UBLCP1, UBOX5, UBTF, UBXN11, UCHL3, UGT3A1, UGT3A2, UMOD, UNC13A, UNC79, UNK, UQCC1, URB2, URI1, USO1, USP15, USP3, USP38, USP39,
USP44, USP49, USPL1, UTP23, UTRN, VAPA, VDAC1, VEZF1, VIM, VIPAS39, VMA22, VPS11, VPS16, VPS8, VPS9D1, VSNL1, VSTM2B, WAC, WARS1, WASF1, WASF3, WDFY4, WDR1, WDR18, WDR25,
WDR36, WDR55, WDR62, WDR77, WDR90, WRAP53, WTAP, XBP1, XPNPEP3, XPO6, XRCC3, YBX1, YIPF7, YPEL3, YTHDC2, YWHAH, YWHAQ, ZAR1, ZBBX, ZBED5, ZBTB10, ZBTB2, ZBTB33, ZBTB49, ZBTB9,
ZCCHC24, ZCWPW1, ZDHHC16, ZDHHC17, ZDHHC8, ZDHHC9, ZFC3H1, ZFP1, ZFP36, ZFPL1, ZFYVE21, ZIC3, ZKSCAN8, ZMAT3, ZMYND8, ZNF18, ZNF260, ZNF276, ZNHIT1, ZNHIT6, ZNRF1, ZPLD1, ZSCAN18, ZSCAN25, ZSWIM4,
ZYX

Gene set: PMC8528285-pbio.3001085.s010.xlsx-Fig S8D-GENE LIST UPLOADED TO ENRICHR MNT WT 3T3 ONLY 1626 GENES MNT
Study: PMC8528285
